Kinase: RIPK3 (receptor interacting serine/threonine kinase 3)
Species: Homo sapiens
Database: PTMsigDB
Category: kinase substrate sites curated by PhosphoSitePlus

Substrates and sites (5):
- MLKL (mixed lineage kinase domain like pseudokinase): T357; S358
- DLD (dihydrolipoamide dehydrogenase): T135
- DAXX (death domain associated protein): S668
- RIPK3 (receptor interacting serine/threonine kinase 3): S227; T182
- TRIM28 (tripartite motif containing 28): S473
